Gene set: Human adenovirus 50 18.4 kDa protein (gene: E3)
Species: Homo sapiens
Database: Enrichr library Virus-Host PPI P-HIPSTer 2020
Set type: human proteins that interact, or are predicted to interact, with a virus or viral protein
Resource: http://phipster.org/

Genes (24):
- EZR (ezrin)
- SRC (SRC proto-oncogene, non-receptor tyrosine kinase)
- ARHGEF4 (Rho guanine nucleotide exchange factor 4)
- FN1 (fibronectin 1)
- LILRB2 (leukocyte immunoglobulin like receptor B2)
- HLA-C (major histocompatibility complex, class I, C)
- TERF2 (telomeric repeat binding factor 2)
- TERF1 (telomeric repeat binding factor 1)
- KIR3DS1 (killer cell immunoglobulin like receptor, three Ig domains and short cytoplasmic tail 1)
- ESR1 (estrogen receptor 1)
- EP300 (EP300 lysine acetyltransferase)
- STAT1 (signal transducer and activator of transcription 1)
- GRB2 (growth factor receptor bound protein 2)
- LILRB1 (leukocyte immunoglobulin like receptor B1)
- HLA-G (major histocompatibility complex, class I, G)
- SMAD3 (SMAD family member 3)
- HLA-DMA (major histocompatibility complex, class II, DM alpha)
- VCAM1 (vascular cell adhesion molecule 1)
- HLA-B (major histocompatibility complex, class I, B)
- ITGA4 (integrin subunit alpha 4)
- STAT3 (signal transducer and activator of transcription 3)
- CD8A (CD8 subunit alpha)
- B2M (beta-2-microglobulin)
- HLA-A (major histocompatibility complex, class I, A)
